response to UV
Danio rerio, Gene Ontology annotations

Any process that results in a change in state or activity of a cell or an organism (in terms of movement, secretion, enzyme production, gene expression, etc.) as a result of an ultraviolet radiation (UV light) stimulus. Ultraviolet radiation is electromagnetic radiation with a wavelength in the range of 10 to 380 nanometers.

Identifier: GO:0009411
Synonyms: response to ultraviolet light stimulus; response to ultraviolet radiation stimulus; response to UV light stimulus; response to UV radiation stimulus
Parent terms: is a response to light stimulus
Child terms with annotated genes: UV protection (1); response to UV-C (2); cellular response to UV (8)
Aspect: biological process
Evidence codes: IBA biological aspect of ancestor; IDA direct assay; IEA electronic annotation; IMP mutant phenotype; ISS sequence or structural similarity

Genes annotated directly (10):
- dtl (denticleless E3 ubiquitin protein ligase adapter): involved in, ISS
- ercc6 (ERCC excision repair 6, chromatin remodeling factor): acts upstream of or within, IMP PMID:31546172
- ercc5 (ERCC excision repair 5, endonuclease): involved in, IEA
- tp53 (tumor protein p53): acts upstream of or within, IMP PMID:15529176
- perp (p53 apoptosis effector related to pmp22): acts upstream of or within, IMP PMID:15529176
- ddb2 (damage specific DNA binding protein 2): involved in, IBA
- primpol (primase and polymerase (DNA-directed)): involved in, ISS; IBA
- uvssa (UV-stimulated scaffold protein A): involved in, IEA; ISS; IBA
- per2 (period circadian clock 2): acts upstream of or within, IDA PMID:7565671
- casp9 (caspase 9, apoptosis-related cysteine peptidase): involved in, IEA

Further genes annotated to more specific terms (9):
aurkb, cops9, cpdp, cul4a, mapk14a, mapk14b, mettl3, pold3, polh
